microRNA set: vesicle membrane (GO:0012506)
Species: Homo sapiens
Database: miEAA, GO Annotations indirect mature

microRNAs (339):
hsa-miR-6782-5p, hsa-miR-1343-5p, hsa-miR-200c-3p, hsa-miR-1245a, hsa-miR-6127, hsa-miR-3201, hsa-miR-1470, hsa-miR-3192-5p, hsa-miR-7110-5p, hsa-miR-143-3p, hsa-miR-299-5p, hsa-miR-2909, hsa-miR-519c-3p, hsa-miR-7161-5p, hsa-miR-128-3p, hsa-miR-543, hsa-miR-6881-3p, hsa-miR-376a-3p, hsa-miR-4512, hsa-miR-6890-3p, hsa-miR-6133, hsa-miR-122-3p, hsa-miR-6880-5p, hsa-miR-3616-5p, hsa-miR-19a-3p,
hsa-miR-6864-3p, hsa-miR-3182, hsa-miR-5000-5p, hsa-miR-208a-5p, hsa-miR-765, hsa-miR-548as-3p, hsa-miR-6086, hsa-miR-150-5p, hsa-miR-4463, hsa-miR-6856-3p, hsa-miR-16-2-3p, hsa-miR-335-5p, hsa-miR-16-5p, hsa-miR-539-5p, hsa-miR-658, hsa-miR-128-1-5p, hsa-miR-1-3p, hsa-miR-3973, hsa-miR-4671-3p, hsa-miR-194-5p, hsa-miR-548ah-5p, hsa-miR-26a-5p, hsa-miR-8059, hsa-miR-519b-3p, hsa-miR-187-3p,
hsa-miR-1976, hsa-miR-3126-3p, hsa-miR-3202, hsa-miR-4633-3p, hsa-miR-4295, hsa-miR-6799-5p, hsa-miR-513a-5p, hsa-miR-6753-5p, hsa-miR-30b-3p, hsa-miR-372-3p, hsa-miR-450b-5p, hsa-miR-3622a-5p, hsa-miR-136-5p, hsa-miR-4639-3p, hsa-miR-6774-3p, hsa-miR-106a-3p, hsa-miR-548s, hsa-miR-548bb-3p, hsa-miR-4524b-3p, hsa-miR-148b-3p, hsa-miR-1286, hsa-miR-6515-3p, hsa-miR-6842-5p, hsa-miR-548d-3p, hsa-miR-6794-3p,
hsa-miR-204-3p, hsa-miR-4635, hsa-miR-6754-5p, hsa-miR-4282, hsa-miR-4719, hsa-miR-520c-3p, hsa-miR-302a-3p, hsa-miR-4722-3p, hsa-miR-4510, hsa-miR-548ac, hsa-miR-4279, hsa-miR-3926, hsa-miR-374a-5p, hsa-miR-4731-5p, hsa-let-7e-5p, hsa-miR-606, hsa-miR-3609, hsa-miR-548ag, hsa-miR-579-3p, hsa-miR-6715b-5p, hsa-miR-1304-3p, hsa-miR-4728-5p, hsa-miR-370-3p, hsa-miR-215-5p, hsa-miR-6893-3p,
hsa-miR-637, hsa-miR-6728-3p, hsa-miR-520a-3p, hsa-miR-6128, hsa-miR-122b-5p, hsa-miR-6873-5p, hsa-miR-744-5p, hsa-miR-4749-5p, hsa-miR-1250-3p, hsa-miR-4469, hsa-miR-4782-5p, hsa-miR-6771-3p, hsa-miR-4270, hsa-miR-1273h-5p, hsa-miR-3689d, hsa-miR-769-3p, hsa-miR-4771, hsa-miR-922, hsa-miR-4706, hsa-miR-302d-3p, hsa-miR-3689b-3p, hsa-miR-24-3p, hsa-miR-340-5p, hsa-miR-1184, hsa-miR-7160-3p,
hsa-miR-875-3p, hsa-miR-4441, hsa-miR-6768-5p, hsa-miR-548ba, hsa-miR-7851-3p, hsa-miR-106b-5p, hsa-miR-128-2-5p, hsa-miR-301b-3p, hsa-miR-6835-5p, hsa-miR-548ai, hsa-miR-423-3p, hsa-miR-4494, hsa-miR-638, hsa-miR-2861, hsa-miR-183-3p, hsa-miR-532-3p, hsa-miR-6768-3p, hsa-miR-34a-5p, hsa-miR-548an, hsa-miR-4724-5p, hsa-miR-7853-5p, hsa-miR-574-5p, hsa-miR-493-5p, hsa-miR-4485-5p, hsa-miR-6752-5p,
hsa-miR-146a-5p, hsa-miR-1298-3p, hsa-miR-1281, hsa-miR-5193, hsa-miR-3150a-3p, hsa-miR-548z, hsa-let-7b-5p, hsa-miR-7106-5p, hsa-let-7g-5p, hsa-miR-4644, hsa-miR-548m, hsa-miR-6851-5p, hsa-miR-4710, hsa-miR-6134, hsa-miR-342-5p, hsa-miR-6867-5p, hsa-miR-302e, hsa-miR-2116-3p, hsa-miR-548b-3p, hsa-miR-199a-5p, hsa-miR-4760-5p, hsa-miR-92b-3p, hsa-miR-6881-5p, hsa-miR-508-3p, hsa-miR-6883-5p,
hsa-miR-4306, hsa-miR-564, hsa-miR-92a-1-5p, hsa-miR-15a-5p, hsa-miR-519a-3p, hsa-miR-450b-3p, hsa-miR-3668, hsa-miR-548u, hsa-miR-3144-5p, hsa-miR-8079, hsa-miR-4524a-3p, hsa-miR-520b-3p, hsa-miR-6874-5p, hsa-miR-4533, hsa-miR-3672, hsa-miR-10a-5p, hsa-miR-6780a-5p, hsa-miR-526b-5p, hsa-miR-3185, hsa-miR-589-3p, hsa-miR-3911, hsa-miR-548l, hsa-miR-7855-5p, hsa-miR-195-3p, hsa-miR-8061,
hsa-miR-939-5p, hsa-miR-5696, hsa-miR-5197-5p, hsa-miR-4636, hsa-miR-105-5p, hsa-miR-6814-5p, hsa-miR-6803-5p, hsa-miR-302b-3p, hsa-miR-30a-5p, hsa-miR-4484, hsa-miR-32-5p, hsa-miR-6820-3p, hsa-miR-6763-5p, hsa-miR-4739, hsa-miR-93-5p, hsa-miR-373-3p, hsa-miR-142-3p, hsa-miR-516b-5p, hsa-miR-4314, hsa-miR-6500-5p, hsa-miR-6088, hsa-miR-3666, hsa-miR-644a, hsa-miR-3148, hsa-miR-1292-5p,
hsa-miR-96-5p, hsa-miR-218-5p, hsa-miR-27b-3p, hsa-miR-4667-3p, hsa-miR-4713-5p, hsa-miR-6130, hsa-miR-454-3p, hsa-miR-4473, hsa-miR-6747-3p, hsa-miR-3121-5p, hsa-miR-766-5p, hsa-miR-15b-5p, hsa-miR-7977, hsa-miR-92a-2-5p, hsa-miR-4709-3p, hsa-miR-520d-3p, hsa-miR-200b-3p, hsa-miR-4471, hsa-miR-509-3-5p, hsa-miR-4327, hsa-miR-320d, hsa-miR-320a-3p, hsa-miR-5579-5p, hsa-miR-520e-3p, hsa-miR-6506-5p,
hsa-miR-6782-3p, hsa-miR-1321, hsa-miR-302c-3p, hsa-miR-1299, hsa-miR-544a, hsa-miR-4284, hsa-miR-6077, hsa-miR-4756-5p, hsa-miR-377-5p, hsa-miR-573, hsa-miR-4438, hsa-miR-335-3p, hsa-miR-6778-3p, hsa-miR-1296-5p, hsa-miR-1263, hsa-miR-4269, hsa-miR-664b-3p, hsa-miR-4770, hsa-miR-4707-5p, hsa-miR-103a-3p, hsa-miR-3134, hsa-miR-301a-3p, hsa-miR-491-5p, hsa-miR-619-5p, hsa-miR-124-3p,
hsa-miR-155-5p, hsa-miR-6895-5p, hsa-miR-4429, hsa-miR-4267, hsa-miR-320e, hsa-miR-4705, hsa-miR-6129, hsa-miR-147a, hsa-miR-6785-5p, hsa-miR-185-5p, hsa-miR-6871-5p, hsa-miR-3116, hsa-miR-196a-5p, hsa-miR-660-3p, hsa-miR-1236-3p, hsa-miR-19b-3p, hsa-miR-6751-5p, hsa-miR-509-5p, hsa-miR-877-3p, hsa-miR-320c, hsa-miR-4646-5p, hsa-miR-192-5p, hsa-miR-4418, hsa-miR-5582-3p, hsa-miR-130a-3p,
hsa-miR-6825-5p, hsa-miR-7156-3p, hsa-miR-3689a-3p, hsa-miR-7111-3p, hsa-miR-3175, hsa-miR-1246, hsa-miR-100-5p, hsa-miR-206, hsa-miR-92a-3p, hsa-miR-4436a, hsa-miR-4428, hsa-miR-6727-3p, hsa-miR-4320, hsa-miR-324-3p, hsa-miR-4708-5p, hsa-miR-27a-3p, hsa-miR-26b-5p, hsa-miR-6779-5p, hsa-miR-4713-3p, hsa-miR-8485, hsa-miR-548h-3p, hsa-miR-6780a-3p, hsa-miR-3164, hsa-miR-7113-5p, hsa-miR-208b-5p,
hsa-miR-5706, hsa-miR-130b-3p, hsa-miR-328-3p, hsa-miR-6781-5p, hsa-miR-613, hsa-miR-570-5p, hsa-miR-149-3p, hsa-miR-223-3p, hsa-miR-21-5p, hsa-miR-320b, hsa-miR-5000-3p, hsa-miR-3689c, hsa-miR-18a-3p, hsa-miR-4323
